negative regulation of cornification
Mus musculus, Gene Ontology annotations

Any process that stops, prevents or reduces the frequency, rate or extent of cornification.

Identifier: GO:1905716
Synonyms: down regulation of cornification; down-regulation of cornification; downregulation of cornification
Parent terms: is a negative regulation of programmed cell death; is a regulation of cornification
Regulates: negatively regulates cornification
Aspect: biological process
Evidence codes: IEA electronic annotation; ISO sequence orthology

Genes annotated directly (1):
- Cdsn (corneodesmosin): involved in, IEA; ISO
